Relations of Homo sapiens CA2 in MSigDB transcription factor motif sets, through Pathway Commons

CA2 has its expression controlled by E2F1; EBF2; ESRRA; SF1; VSX1.